# Vasa Recta Ascending Limb cell - Kidney

Organism: Homo sapiens
Source: Enrichr library HuBMAP ASCTplusB augmented 2022
Set type: marker genes of a cell type
Resource: https://hubmapconsortium.github.io/ccf-asct-reporter/

Genes (102):
ASPA, CD34, RERGL, ARHGEF15, GGT6, PRELP, CCN4, ACSM2B, THY1, CRHBP, F13A1, CYYR1, SLC47A2, ECSCR, KDR, PLG, A2M, PIPOX, CDH5, BGN, PCK1, SCNN1G, ATP6V0D2, ENPP6, FAM107A,
LDB2, FMO3, ISLR, APLNR, SLC22A6, KNG1, UPB1, C7, LRRC32, FMO2, ECM2, CLNK, DNASE1L3, SLC13A1, UMOD, PLVAP, DCN, BSND, IRAG1, FGD5, PDGFRB, ACSM2A, F11, TMEM213, G6PC1,
ALDH8A1, SLC7A9, MYCT1, ADCY4, CD248, MGP, FHL5, SHE, NAT8, CYP8B1, GIMAP6, COX7A1, ALDOB, ERG, GIMAP7, TIE1, C1QTNF5, TMEM204, HRG, GJA4, SELP, PLN, SLC22A7, RP11-690G19.4, TRPM3,
SLC5A10, RNF152, C16orf89, RNASE1, DIO1, GIMAP8, LYVE1, SPARCL1, MUC15, ADGRF5, ADH1B, TEK, ROBO4, EXOC3L2, CLEC14A, CYP4A11, SLC13A2, CLCNKA, AEBP1, NOX4, AQP2, CD93, EMCN, CCL14, RAMP3,
SLC22A2, SLC22A8
